Organism: Danio rerio
Source: FishEnrichr library GO Biological Process GeneRIF Predicted zscore
Set type: genes predicted for the term from their co-expression with genes already linked to it

Genes (120):
- actn2b (actinin, alpha 2b)
- akap12b (A-kinase anchoring protein 12b)
- alcamb (activated leukocyte cell adhesion molecule b)
- amotl2a (angiomotin like 2a)
- apela (apelin receptor early endogenous ligand)
- arf1 (ARF GTPase 1)
- asb11 (ankyrin repeat and SOCS box containing 11)
- bmp2b (bone morphogenetic protein 2b)
- bmp4 (bone morphogenetic protein 4)
- bmp7a (bone morphogenetic protein 7a)
- ccnd1 (cyclin D1)
- cdh2 (cadherin 2, type 1, N-cadherin (neuronal))
- cdk1 (cyclin dependent kinase 1)
- cdkn1ca (cyclin dependent kinase inhibitor 1Ca)
- cdx1a (caudal type homeobox 1a)
- cdx4 (caudal type homeobox 4)
- cenpw (centromere protein W)
- crabp2b (cellular retinoic acid binding protein 2, b)
- ctcf (CCCTC-binding factor (zinc finger protein))
- cyp26a1 (cytochrome P450 family 26 subfamily A member 1)
- ddx27 (DEAD-box helicase 27)
- ddx39ab (DExD-box helicase 39Ab)
- dhfr (dihydrofolate reductase)
- dkc1 (dyskerin pseudouridine synthase 1)
- dld (deltaD)
- dpy30 (dpy-30 histone methyltransferase complex regulatory subunit)
- dvl2 (dishevelled segment polarity protein 2)
- efnb2b (ephrin B2b)
- eif4ebp3l (eukaryotic translation initiation factor 4E binding protein 3, like)
- elavl1a (ELAV like RNA binding protein 1a)
- etv4 (ETS variant transcription factor 4)
- etv5b (ETS variant transcription factor 5b)
- ezh2 (enhancer of zeste 2 polycomb repressive complex 2 subunit)
- fbl (fibrillarin rRNA 2'-O-methyltransferase)
- fgf3 (fibroblast growth factor 3)
- fgf8a (fibroblast growth factor 8a)
- foxa3 (forkhead box A3)
- foxc1a (forkhead box C1a)
- foxh1 (forkhead box H1)
- foxi1 (forkhead box i1)
- fzd7a (frizzled class receptor 7a)
- gar1 (GAR1 ribonucleoprotein)
- gata2a (GATA binding protein 2a)
- gata5 (GATA binding protein 5)
- gata6 (GATA binding protein 6)
- gbx1 (gastrulation brain homeobox 1)
- gpc4 (glypican 4)
- gsc (goosecoid)
- has2 (hyaluronan synthase 2)
- hdac1 (histone deacetylase 1)
- her1 (hairy-related 1)
- her7 (hairy and enhancer of split related-7)
- hes3 (hes family bHLH transcription factor 3)
- hes6 (hes family bHLH transcription factor 6)
- hspb1 (heat shock protein family B (small) member 1)
- id1 (inhibitor of DNA binding 1, HLH protein)
- kri1 (KRI1 homolog)
- leo1 (LEO1 component of Paf1/RNA polymerase II complex)
- lft1 (lefty1)
- lpp (LIM domain containing preferred translocation partner in lipoma)
- meox1 (mesenchyme homeobox 1)
- metap2b (methionyl aminopeptidase 2b)
- mych (myelocytomatosis oncogene homolog)
- myf5 (myogenic factor 5)
- nipblb (NIPBL cohesin loading factor b)
- nkx2.7 (NK2 transcription factor related 7)
- nog1 (noggin 1)
- nolc1 (nucleolar and coiled-body phosphoprotein 1)
- nop10 (NOP10 ribonucleoprotein homolog (yeast))
- nppa (natriuretic peptide A)
- nucleolin (nucleolin multifunctional protein)
- nusap1 (nucleolar and spindle associated protein 1)
- olig4 (oligodendrocyte transcription factor 4)
- pcna (proliferating cell nuclear antigen)
- pes1 (pescadillo ribosomal biogenesis factor 1)
- pip5k1aa (phosphatidylinositol-4-phosphate 5-kinase, type I, alpha, a)
- plrg1 (pleiotropic regulator 1)
- pou5f3 (POU domain, class 5, transcription factor 3)
- psenen (presenilin enhancer, gamma-secretase subunit)
- qkia (QKI, KH domain containing, RNA binding a)
- rac1a (Rac family small GTPase 1a)
- rap1aa (RAP1A, member of RAS oncogene family a)
- ror2 (receptor tyrosine kinase-like orphan receptor 2)
- ryk (receptor like tyrosine kinase)
- sae1 (SUMO1 activating enzyme subunit 1)
- sall4 (spalt-like transcription factor 4)
- selenoh (selenoprotein H)
- sfrp5 (secreted frizzled-related protein 5)
- slc16a1b (solute carrier family 16 member 1b)
- slc43a1a (solute carrier family 43 member 1a)
- smarca4a (SWI/SNF related BAF chromatin remodeling complex subunit ATPase 4a)
- smo (smoothened, frizzled class receptor)
- snai1a (snail family zinc finger 1a)
- snu13b (SNU13 homolog, small nuclear ribonucleoprotein b (U4/U6.U5))
- snw1 (SNW domain containing 1)
- sox11a (SRY-box transcription factor 11a)
- sox11b (SRY-box transcription factor 11b)
- sox19a (SRY-box transcription factor 19a)
- sox3 (SRY-box transcription factor 3)
- sp5l (Sp5 transcription factor-like)
- ssrp1a (structure specific recognition protein 1a)
- stm (starmaker)
- tbx16l (T-box transcription factor 16, like)
- tbxta (T-box transcription factor Ta)
- tdgf1 (teratocarcinoma-derived growth factor 1)
- tp53 (tumor protein p53)
- tpm4a (tropomyosin 4a)
- utp25 (UTP25 small subunit processor component)
- vangl2 (VANGL planar cell polarity protein 2)
- vox (ventral homeobox)
- vrtn (vertebrae development associated)
- wee1 (WEE1 G2 checkpoint kinase)
- wls (Wnt ligand secretion mediator)
- wnt11 (wingless-type MMTV integration site family, member 11)
- wnt2 (wingless-type MMTV integration site family member 2)
- wnt3 (wingless-type MMTV integration site family, member 3)
- wnt5b (wingless-type MMTV integration site family, member 5b)
- yap1 (Yes1 associated transcriptional regulator)
- ybx1 (Y box binding protein 1)
- zfpm1 (zinc finger protein, FOG family member 1)

Gene list: stem cell population maintenance (GO:0019827)
